Organism: Homo sapiens
Source: Harmonizome dataset COSMIC Cell Line Gene Mutation Profiles
Set type: cell line
Association: gene-cell line associations by mutation of gene in cell line
Measurement: gene mutation by data aggregation

Genes (944):
AAAS, ABAT, ABCA1, ABCA12, ABCA5, ABCB11, ABCB5, ABCD3, ABLIM1, ACADL, ACAN, ACAT2, ACCS, ACE, ACIN1, ACSBG1, ACSM2A, ACSM2B, ADAM22, ADAMTS10, ADAMTS19, ADAMTS2, ADAMTSL3, ADCY2, ADGRE1,
ADGRG4, ADGRL3, ADH1B, ADIG, AFF1, AGAP2, AGFG2, AGMO, AGO1, AGR2, AHCY, AHNAK, AKAP13, ALG5, ALG9, ALKBH8, ALPK2, AMER3, ANK3, ANKRD17, ANKRD18A, ANKRD26, ANKRD30B, ANKRD30BL, ANKRD31,
ANKRD42, ANKRD44, ANKRD45, ANKRD52, ANO3, ANO7, ANP32A, ANP32CP, AP2A2, AP3M1, APH1B, APOB, APOBR, AREL1, ARGFX, ARHGAP31, ARHGEF12, ARID1A, ARID4B, ARL14, ARL2, ARMC5, ASCC2, ASCC3, ASGR2,
ASIC1, ASPM, ATAD5, ATF6B, ATG16L1, ATG9B, ATN1, ATP10D, ATP2A2, ATP2A3, ATP2B1, ATP8B3, ATRNL1, AUTS2, AXIN2, B4GALNT4, BCAN, BCL11B, BICRA, BIRC6, BLTP1, BLTP3B, BLVRA, BMP10, BMP15,
BMPER, BOD1L1, BOLA1, BRCA1, BRD7, BRDT, BTBD10, BTBD3, BTN1A1, C1R, C3AR1, CACNA1E, CACNA1G, CACNA1H, CACNG7, CAMSAP1, CAP2, CAPN6, CARD11, CARD16, CARD6, CASP14, CASQ1, CBLB, CBLL1,
CCDC102A, CCDC142, CCDC39, CCDC87, CCM2, CD1B, CD247, CD276, CD300A, CD33, CD36, CD6, CDCA7, CDH10, CDH11, CDH12, CDH8, CDHR2, CDKL1, CEACAM8, CEL, CER1, CFAP46, CGNL1, CHD3,
CHN2, CHRNB2, CHRNB4, CHST6, CHST8, CLDN19, CLEC5A, CLSTN3, CLUL1, CNGB3, CNNM1, CNOT1, CNTN5, CNTNAP2, CNTNAP3B, CNTNAP5, COBL, COL12A1, COL14A1, COL1A2, COL20A1, COL24A1, COL4A6, COL5A2, COL6A6,
COMMD9, COP1, CPA1, CPS1, CR2, CRB1, CREM, CSMD1, CSN1S1, CSPG4, CT45A5, CTAG2, CTC1, CTNNA2, CXCL9, CXCR5, CYP20A1, CYP2E1, CYP2U1, CYP46A1, DAB1, DAGLA, DAO, DCAF12L2, DCAF4L2,
DCDC1, DCHS2, DDX1, DDX12P, DEFB115, DGKG, DHODH, DHRS7C, DHX57, DHX8, DIO2, DLEC1, DLGAP2, DMBT1, DMRT2, DMRT3, DMXL1, DNA2, DNAH1, DNAH11, DNAH17, DNAH3, DNAH7, DNAH8, DNAJC13,
DNM1, DOCK2, DPF2, DPP10, DPT, DPYS, DPYSL4, DSCAM, DSCAML1, DSG1, DSG3, DST, DUSP19, DYSF, ECEL1, EEA1, EEF1A2, EHHADH, EIF4G3, ELAPOR2, ENC1, ENDOD1, ENKUR, ENTPD6, EPDR1,
EPG5, EPHA5, EPX, EPYC, ERBB3, ERMAP, ERMN, ESPN, ETFDH, ETV3, EXD2, EXOC3L4, EXOC4, EXOC5, EXPH5, EXTL2, EYA4, F5, FAM149A, FAM170B, FAM177B, FAM178B, FAM47C, FAM78B, FASN,
FAT1, FAT2, FAT3, FAT4, FBH1, FBXO41, FBXW10B, FCGR2A, FDXACB1, FEZ1, FFAR2, FFAR3, FGR, FIBP, FKBP6, FLG, FLG2, FLNC, FMN2, FNDC1, FOXJ2, FRAS1, FRG1, FRG2C, FRMPD1,
FSTL5, FTMT, FYB1, FZD3, G6PC2, GAB4, GABRA2, GABRB2, GABRG2, GABRR1, GAD2, GAK, GAL3ST3, GALNT13, GALNT14, GALNT6, GART, GATA3, GCN1, GDAP1, GDF2, GDF6, GFRAL, GJA8, GLB1L,
GNAQ, GNE, GOLGA8CP, GPM6A, GPR141, GPR158, GPR21, GRAMD1A, GRAMD1B, GREB1, GRIK1, GRIK2, GRK1, GRM6, GRM8, GRN, H2AC13, H2BC6, H2BC9, H3C7, HAAO, HARS2, HCAR3, HDAC6, HDAC9,
HEATR6, HERC2, HERC4, HGD, HHAT, HHIPL1, HK3, HLA-DQB2, HLA-G, HMCN1, HNF1A, HOXB9, HR, HRH2, HRNR, HSCB, HSD17B2, HSD17B4, HSD17B6, HTR1E, HYDIN, IDS, IFI44, IFT22, IGSF8,
IL10RA, IL16, IL1RN, IL7R, ILDR2, INHBC, INPP5J, INSRR, INSYN2B, INTS10, INTS6L, INTS9, IPMK, IPO7, IQSEC1, IRF2BPL, IRS1, IRX5, ITGA3, ITGA6, ITGB4, ITIH2, ITK, JAK1, JPH1,
KCNA3, KCNC2, KCND2, KCNH3, KCNJ12, KCNJ16, KCNT2, KDM1A, KDM3B, KDM5A, KEL, KIAA0753, KIAA2013, KIF26B, KIF5A, KIR2DS4, KLF8, KLHL38, KLHL4, KLK7, KNTC1, KRT31, KRT6A, KRT83, KRTAP4-2,
KRTAP5-6, L3MBTL3, LAMB1, LCE2C, LDB2, LDLRAP1, LENG8, LEO1, LGALS9C, LILRA2, LILRB5, LIMCH1, LIN28B, LMBR1, LMTK2, LOC541473, LOX, LOXL1, LPIN2, LRBA, LRFN1, LRP2, LRP3, LRRC15, LRRC37A3,
LRRK2, LRRN2, LRRTM4, LTBP1, LTK, LY75, LYRM1, LYST, MACF1, MAGEA6, MAGEB16, MAGI2, MAP10, MAP2K4, MAP4K2, MAP9, MAPKBP1, MARCHF6, MATK, MCAM, MCF2, MCM8, MCRS1, MCTP2, MDFI,
MED26, MEGF10, MEGF11, MEP1A, MFF, MGAM, MIA3, MICAL3, MIOX, MIXL1, MMP20, MMP25, MMP26, MOB1B, MOCOS, MOGAT2, MROH1, MS4A8, MSC, MTCL1, MTMR3, MTTP, MUC12, MUC16, MUC17,
MUC19, MUC5AC, MUC5B, MUC6, MYH13, MYH2, MYH8, MYLK3, MYO18B, MYO7A, MYO7B, MYOCD, N4BP2L2, NALCN, NAMPTP1, NAV3, NBPF10, NBPF14, NCAM1, NCAPD3, NCOA1, NDN, NDUFA11, NDUFA7, NDUFS1,
NEB, NEFH, NEK2, NELFB, NEO1, NEXMIF, NFATC4, NFIX, NLRP12, NLRP13, NLRP14, NLRP3, NLRP5, NLRP7, NLRP8, NLRP9, NOBOX, NOD1, NOP14, NOTCH2, NPBWR1, NPHP1, NPHS1, NPHS2, NR1H4,
NR5A2, NRSN1, NRXN1, NRXN3, NSD3, NSMCE4A, NUP133, NUP42, NUP43, OAF, OASL, OBSCN, OC90, OGDH, OLFM1, OLFML2A, OMG, ONECUT2, OR14A16, OR1E2, OR2L1P, OR2M2, OR2T1, OR2T12, OR2T2,
OR2T29, OR2T33, OR2T5, OR4A15, OR4C46, OR4N2, OR4S2, OR51B4, OR51E1, OR51G2, OR52H1, OR52R1, OR56A3, OR5D3, OR6F1, OR6S1, OR8D2, OR8H1, OR8J1, OR8K3, OR8S1, ORM1, OTOG, OTOGL, P4HA1,
PADI1, PAEP, PAK5, PALMD, PAPLN, PAPPA2, PARP14, PAX8, PCDH10, PCDH11X, PCDH15, PCDH18, PCDHA10, PCDHA3, PCDHA4, PCDHA6, PCDHAC1, PCDHB1, PCDHB14, PCDHB3, PCDHB4, PCDHGA10, PCDHGA9, PCNT, PDE1C,
PDE4DIP, PDIA4, PDK1, PDP1, PDPK1, PEAK1, PER3, PES1, PGBD1, PGLYRP4, PGM3, PHEX, PHF3, PHKG1, PI15, PIK3AP1, PIKFYVE, PKD1L1, PKHD1L1, PLA2G4F, PLCB2, PLCE1, PLEKHA8, PLEKHH2, PLG,
PLOD3, PLXNA4, POLI, POLQ, POM121L12, PON3, POTEC, POTED, POU6F2, PPP1R12A, PPP1R12B, PPP6R2, PRAMEF1, PRAMEF7, PRB3, PRB4, PRG4, PRKAR2B, PRKCI, PRKRA, PRLR, PRNP, PRODH2, PROM2, PRPF39,
PRPS1L1, PRRX1, PRSS1, PRSS22, PSD4, PSG6, PTGER3, PTK7, PTPRH, PTPRT, PTPRU, PTS, QSOX2, QTMAN, RACGAP1, RAD54B, RAD54L2, RAD9B, RAI1, RANBP2, RAPGEF4, RAPGEF6, RASGRP3, RASGRP4, RBFOX1,
RBM12B, RBM14, RBM28, RBM46, RELN, REM1, REST, REXO1, RFX8, RHBDF1, RHEB, RIBC2, RIF1, RILPL1, RIMS1, RIMS2, ROBO2, RPRD2, RPTN, RTKN2, RUBCNL, RYR1, RYR2, S100A12, SACS,
SALL3, SATB1, SCARA5, SCGN, SCN2A, SCN3A, SCN7A, SCN8A, SCYL3, SDK2, SEC14L3, SEC14L5, SEC16B, SEC24C, SELE, SEMA3A, SEMA5A, SEMA7A, SERPINA6, SERPINB3, SERPINE1, SFTPA1, SGCD, SH2D4B, SH3PXD2B,
SH3RF3, SH3YL1, SHKBP1, SIGLEC11, SIGLEC5, SIRPA, SLC10A5, SLC15A5, SLC16A7, SLC25A13, SLC25A14, SLC25A38, SLC26A5, SLC2A1, SLC30A3, SLC35E2B, SLC38A4, SLC39A10, SLC44A4, SLC4A1, SLC4A1AP, SLC4A4, SLC5A10, SLC5A6, SLC5A7,
SLC6A2, SLCO1C1, SLCO2B1, SLCO5A1, SLIT1, SLITRK2, SLITRK3, SMCHD1, SND1, SNTG2, SOX3, SPAG16, SPAG9, SPATA16, SPATA2, SPATA22, SPATA2L, SPEG, SPG11, SPSB2, SPTBN1, SPTLC3, SQLE, SSH2, SSTR2,
ST6GAL2, STAG3, STAP1, STK11, STK31, STRC, STXBP5L, STYXL1, SUCLA2, SUFU, SUPT6H, SYTL2, TACO1, TAF7, TAS2R1, TBC1D15, TCF19, TCF7, TCP11L2, TDP1, TEC, TENM4, TESMIN, TESPA1, TEX101,
TEX13A, TFPI, TG, TGFBI, TGM2, TGM7, THSD1, THSD7A, THYN1, TLR4, TMC1, TMEM131L, TMPRSS11B, TMPRSS4, TMTC3, TNK1, TNKS2, TNR, TNRC18, TNXB, TOPORS, TP53, TP53BP1, TPST1, TPTE,
TRAF3, TRAPPC1, TRIM2, TRIM29, TRIM34, TRIM42, TRIM48, TRIM6-TRIM34, TRIM9, TROAP, TRPC1, TRPM6, TSC2, TSC22D2, TSHZ2, TSHZ3, TSNARE1, TSPAN17, TSPAN6, TTC6, TTK, TTLL7, TTLL8, TTN, TUBA3D,
TXK, TXLNG, TYR, TYRP1, UBE2QL1, UBE4A, UBQLN3, UBR2, UGT2B15, UGT2B17, UNC5C, UNC79, UNC80, UPF1, URGCP, USH2A, USP24, UTP20, UTRN, VAX1, VCAN, VCX3A, VENTX, VNN1, VPS16,
VRTN, VWDE, WDFY3, WDR26, WNK2, XDH, XIRP2, XKR9, XPC, XPO4, ZBTB40, ZBTB41, ZC2HC1B, ZC3H12D, ZEB1, ZFHX4, ZFYVE19, ZGPAT, ZIC1, ZNF135, ZNF177, ZNF2, ZNF257, ZNF280D, ZNF317,
ZNF354B, ZNF416, ZNF479, ZNF487, ZNF510, ZNF512, ZNF513, ZNF611, ZNF622, ZNF638, ZNF729, ZNF738, ZNF799, ZNF99, ZP2, ZP3, ZPBP, ZSCAN22, ZYG11A

Set: VMRC-LCD
cell line derived from lung (Cancer Cell Line Encyclopedia)
